Set: Myosin XI complex
Species: Homo sapiens
Database: Enrichr library Jensen COMPARTMENTS
Set type: proteins located in a subcellular compartment
Resource: http://compartments.jensenlab.org/

Genes (12):
AGFG1 ARF1 ARPC1A CALM1 CALM2 KDELR1 MYO5B NMUR2 PCAT4 TCP1 UHMK1 WDTC1
